# Hyperkinetic movements

Organism: Homo sapiens
Source: Human Phenotype Ontology gene annotations

Motor hyperactivity with excessive movement of muscles of the body as a whole.

Genes with this phenotype in their diseases (45):
- NGLY1 (N-glycanase 1): congenital disorder of deglycosylation 1 (OMIM:615273, 1/2); Alacrimia-choreoathetosis-liver dysfunction syndrome (ORPHA:404454, very frequent)
- RTTN (rotatin): Microcephalic cortical malformations-short stature due to RTTN deficiency (ORPHA:468631, occasional)
- RRAGD (Ras related GTP binding D): Kidney tubulopathy-dilated cardiomyopathy syndrome (ORPHA:73224, frequent)
- PYCR2 (pyrroline-5-carboxylate reductase 2): leukodystrophy, hypomyelinating, 10 (OMIM:616420)
- SCN2A (sodium voltage-gated channel alpha subunit 2): developmental and epileptic encephalopathy, 11 (OMIM:613721, 1/1)
- SLC9A6 (solute carrier family 9 member A6): Christianson syndrome (OMIM:300243, 5/11); Christianson syndrome (ORPHA:85278, frequent)
- CACNA1B (calcium voltage-gated channel subunit alpha1 B): neurodevelopmental disorder with seizures and nonepileptic hyperkinetic movements (OMIM:618497)
- GRIN2A (glutamate ionotropic receptor NMDA type subunit 2A): Developmental and epileptic encephalopathy with spike-wave activation in sleep (ORPHA:725, occasional)
- YME1L1 (YME1 like 1 ATPase): optic atrophy 11 (OMIM:617302, 1/4)
- IQSEC2 (IQ motif and Sec7 domain ArfGEF 2): Severe intellectual disability-progressive postnatal microcephaly-midline stereotypic hand movements syndrome (ORPHA:397933, occasional)
- NEUROD2 (neuronal differentiation 2): developmental and epileptic encephalopathy, 72 (OMIM:618374, 1/2)
- HSD17B10 (hydroxysteroid 17-beta dehydrogenase 10): HSD10 disease, infantile type (ORPHA:391428, occasional)
- NEUROG1 (neurogenin 1): cranial dysinnervation disorder, congenital, with absent corneal reflex and developmental delay (OMIM:620469, 1/1)
- TRAPPC11 (trafficking protein particle complex subunit 11): autosomal recessive limb-girdle muscular dystrophy type R18 (OMIM:615356); Intellectual disability-hyperkinetic movement-truncal ataxia syndrome (ORPHA:369847, frequent)
- SYT1 (synaptotagmin 1): Infantile hypotonia-oculomotor anomalies-hyperkinetic movements-developmental delay syndrome (ORPHA:522077, frequent); infantile hypotonia-oculomotor anomalies-hyperkinetic movements-developmental delay syndrome (OMIM:618218, 1/11)
- ALDH5A1 (aldehyde dehydrogenase 5 family member A1): succinic semialdehyde dehydrogenase deficiency (OMIM:271980)
- IARS2 (isoleucyl-tRNA synthetase 2, mitochondrial): Leigh syndrome (ORPHA:506, occasional)
- LETM1 (leucine zipper and EF-hand containing transmembrane protein 1): neurodegeneration, childhood-onset, with multisystem involvement due to mitochondrial dysfunction (OMIM:620089, 4/12)
- SCN1A (sodium voltage-gated channel alpha subunit 1): developmental and epileptic encephalopathy 6B (OMIM:619317, 4/9)
- THOC2 (THO complex subunit 2): intellectual developmental disorder, X-linked, syndromic, Kumar type (OMIM:300957, 8/38); X-linked intellectual disability-short stature-overweight syndrome (ORPHA:457240, occasional)
- VPS13A (vacuolar protein sorting 13 homolog A): Choreoacanthocytosis (ORPHA:2388, occasional)
- FRRS1L (ferric chelate reductase 1 like): developmental and epileptic encephalopathy, 37 (OMIM:616981)
- PSAP (prosaposin): combined PSAP deficiency (OMIM:611721, 2/2)
- MTRR (5-methyltetrahydrofolate-homocysteine methyltransferase reductase): methylcobalamin deficiency type cblE (OMIM:236270, 1/2)
- WARS2 (tryptophanyl tRNA synthetase 2, mitochondrial): parkinsonism-dystonia 3, childhood-onset (OMIM:619738, 1/1)
- GNE (glucosamine (UDP-N-acetyl)-2-epimerase/N-acetylmannosamine kinase): Sialuria (ORPHA:3166, very frequent)
- PNKD (PNKD metallo-beta-lactamase domain containing): Paroxysmal non-kinesigenic dyskinesia (ORPHA:98810, frequent)
- OPA1 (OPA1 mitochondrial dynamin like GTPase): mitochondrial DNA depletion syndrome 14 (OMIM:621481, 2/2)
- GAD1 (glutamate decarboxylase 1): developmental and epileptic encephalopathy 89 (OMIM:619124, 1/11)
- SUCLA2 (succinate-CoA ligase ADP-forming subunit beta): mitochondrial DNA depletion syndrome, encephalomyopathic form with methylmalonic aciduria (OMIM:612073, 12/12)
- ZNF142 (zinc finger protein 142): neurodevelopmental disorder with impaired speech and hyperkinetic movements (OMIM:618425)
- AFG3L2 (AFG3 like matrix AAA peptidase subunit 2): optic atrophy 12 (OMIM:618977, 1/23)
- GCH1 (GTP cyclohydrolase 1): GTP cyclohydrolase I deficiency with hyperphenylalaninemia (OMIM:233910)
- FBXL4 (F-box and leucine rich repeat protein 4): mitochondrial DNA depletion syndrome 13 (OMIM:615471, 1/1)
- PTS (6-pyruvoyltetrahydropterin synthase): 6-pyruvoyl-tetrahydropterin synthase deficiency (ORPHA:13, occasional)
- CLPB (ClpB family mitochondrial disaggregase): 3-methylglutaconic aciduria, type VIIB (OMIM:616271, 1/13)
- GRIN1 (glutamate ionotropic receptor NMDA type subunit 1): neurodevelopmental disorder with or without hyperkinetic movements and seizures, autosomal dominant (OMIM:614254)
- BCKDK (branched chain keto acid dehydrogenase kinase): branched-chain keto acid dehydrogenase kinase deficiency (OMIM:614923, 1/20)
- PRRT2 (proline rich transmembrane protein 2): Paroxysmal non-kinesigenic dyskinesia (ORPHA:98810, frequent)
- SUCLG1 (succinate-CoA ligase GDP/ADP-forming subunit alpha): Fatal infantile lactic acidosis with methylmalonic aciduria (ORPHA:17, occasional)
- CACNA1E (calcium voltage-gated channel subunit alpha1 E): developmental and epileptic encephalopathy, 69 (OMIM:618285)
- GNAO1 (G protein subunit alpha o1): neurodevelopmental disorder with involuntary movements (OMIM:617493)
- SLC6A3 (solute carrier family 6 member 3): classic dopamine transporter deficiency syndrome (OMIM:613135, 6/11)
- PDE10A (phosphodiesterase 10A): infantile-onset generalized dyskinesia with orofacial involvement (OMIM:616921)
- CAMK2B (calcium/calmodulin dependent protein kinase II beta): intellectual developmental disorder, autosomal dominant 54 (OMIM:617799, 1/10)

Identifier: HP:0002487
Synonyms: Hyperactive movements; Hyperkinesia; Hyperkinesis
Parent terms: is a Abnormality of movement
